# Mass lesion of brain

Organism: Homo sapiens
Source: DisGeNET, all sources
Class: Disease or Syndrome

Score below 0.1, mostly text-mined (7):
- BDNF (brain derived neurotrophic factor)
- DCX (doublecortin)
- GRIA1 (glutamate ionotropic receptor AMPA type subunit 1)
- HTT (huntingtin)
- PPT1 (palmitoyl-protein thioesterase 1)
- VRK1 (VRK serine/threonine kinase 1)
- ASPM (assembly factor for spindle microtubules)

UMLS: C0742078
